GO term: aminomethyltransferase activity
Species: Candida dubliniensis CD36
Database: Gene Ontology annotations
Description: Catalysis of the reaction: N(6)-[(R)-S(8)-aminomethyldihydrolipoyl]-L-lysyl-[protein] + (6S)-5,6,7,8-tetrahydrofolate = N(6)-[(R)-dihydrolipoyl]-L-lysyl-[protein] + (6R)-5,10-methylene-5,6,7,8-tetrahydrofolate + NH4+.
Identifier: GO:0004047
Parent terms: is a hydroxymethyl-, formyl- and related transferase activity
Aspect: molecular function
Evidence codes: IEA electronic annotation

Genes annotated directly (1):
- GCV1 (glycine decarboxylase subunit T): enables, IEA
